Organism: Saccharomyces cerevisiae S288C
Source: Alliance of Genome Resources disease annotations
Evidence codes: IEA electronic annotation

Associated genes (1):
- ATP1 (F1F0 ATP synthase subunit alpha): implicated via orthology, IEA based on ATP5F1A (Hsa)

Disease: mitochondrial complex V (ATP synthase) deficiency nuclear type 4A
A mitochondrial complex V (ATP synthase) deficiency nuclear type 4 characterized by infantile onset of poor feeding and failure to thrive that may resolve spontaneously or progress to include developmental delay with impaired intellectual development and movement abnormalities that has material basis in autosomal dominant inheritance.
Identifier: DOID:0070461
Synonyms: MC5DN4A
Parent terms: is a autosomal dominant disease; is a mitochondrial complex V (ATP synthase) deficiency nuclear type 4
